GO term: vascular endothelial growth factor receptor 3 binding
Species: Macaca mulatta
Database: Gene Ontology annotations
Description: Binding to a vascular endothelial growth factor receptor 3.
Identifier: GO:0043185
Synonyms: fms-like-tyrosine kinase (Flt)-4 binding; VEGF receptor 3 binding; VEGFR 3 binding
Parent terms: is a vascular endothelial growth factor receptor binding
Aspect: molecular function
Evidence codes: IBA biological aspect of ancestor; IEA electronic annotation

Genes annotated directly (2):
- VEGFD (vascular endothelial growth factor D): enables, IEA
- VEGFC (vascular endothelial growth factor C): enables, IBA; IEA
